# Rap1gds1

Organism: Mus musculus
Source: miEAA, miRTarBase mature

microRNAs (2):
mmu-miR-15a-5p, mmu-miR-17-5p
